Guide to Pharmacology Chemical Ligands of Receptors
Organism: Homo sapiens
Source: Harmonizome
Chemical ligand-receptor interactions curated by experts

GGPS1 (BPH-715)
GRPR ([D-Phe12]bombesin)
GALR2 ([D-Trp2]galanin-(1–29))
PTH1R (TIP39-(3-39) (human/bovine))
GABRA5 ([3H]L655708)
HTR2A ([18F]altanserin)
SSTR1, SSTR2, SSTR3, SSTR4, SSTR5 ([125I]LTT-SRIF-28)
FDFT1 (4-methyl-2-[4-(thiophen-2-yl)phenyl]morpholin-2-ol)
BDKRB1 (R-715)
TRHR ([3H]MeTRH)
SSTR2 (NODAGA-[Tyr3]-octreotide)
FDPS (hydrogen {2-[decyl(methyl)sulfaniumyl]-1-phosphonoethyl}phosphonate)
HTR2B, HTR2C ([3H]mesulergine)
KCNJ2 (Rb+)
PTH1R ([Ile5 Glu19]PTHrP-(1-34) (human))
FSHR ([125I]FSH (human))
CACNA1A, CACNA1B (ω-conotoxin CVIC)
SLC18A2 ([11C]DTBZ)
NPFFR1 ([125I]Y-RFRP-3)
EDNRA ([3H]S0139)
MLNR ([Leu13]motilin (human))
DRD4 ([3H]NGD941)
AR ([3H]mibolerone)
HTR1F, HTR5A, HTR7 ([125I]LSD)
NPY1R ([Pro34]NPY)
GRM5 ([3H]methoxymethyl-MTEP)
PTGER4 (13 14-dihydro-PGE1)
BDKRB1 ([des-Arg10]icatibant)
TACR1 (substance P-(6-11))
NOS1 (7NI)
